Organism: Homo sapiens
Source: Harmonizome dataset Allen Brain Atlas Adult Human Brain Tissue Gene Expression Profiles
Set type: tissue
Association: gene-tissue associations by differential expression of gene across tissues
Measurement: gene expression by microarray

High expression (147):
- KCTD15 (potassium channel tetramerization domain containing 15)
- S100A8 (S100 calcium binding protein A8)
- FTH1 (ferritin heavy chain 1)
- MICOS10 (mitochondrial contact site and cristae organizing system subunit 10)
- IQCE (IQ motif containing E)
- CHMP4A (charged multivesicular body protein 4A)
- KRT1 (keratin 1)
- LOC729859
- SAP18 (Sin3A associated protein 18)
- UBE2M (ubiquitin conjugating enzyme E2 M)
- GLP2R (glucagon like peptide 2 receptor)
- ENO1 (enolase 1)
- DZIP1 (DAZ interacting zinc finger protein 1)
- LOC644563
- POLE4 (DNA polymerase epsilon 4, accessory subunit)
- SGSM2 (small G protein signaling modulator 2)
- ANKDD1A (ankyrin repeat and death domain containing 1A)
- NELFB (negative elongation factor complex member B)
- SCARA5 (scavenger receptor class A member 5)
- TFPT (TCF3 fusion partner)
- WNT16 (Wnt family member 16)
- CSN1S1 (casein alpha s1)
- KANSL1-AS1 (KANSL1 antisense RNA 1)
- FGFBP3 (fibroblast growth factor binding protein 3)
- SLC35E2B (solute carrier family 35 member E2B)
- ELFN2 (extracellular leucine rich repeat and fibronectin type III domain containing 2)
- TIMM10 (translocase of inner mitochondrial membrane 10)
- SAT1 (spermidine/spermine N1-acetyltransferase 1)
- SLC25A18 (solute carrier family 25 member 18)
- GTF3C6 (general transcription factor IIIC subunit 6)
- ADD3 (adducin 3)
- HAUS7 (HAUS augmin like complex subunit 7)
- TMSB4X (thymosin beta 4 X-linked)
- IZUMO4 (IZUMO family member 4)
- ACO2 (aconitase 2)
- LOC644172
- SLC25A26 (solute carrier family 25 member 26)
- EDARADD (EDAR associated via death domain)
- DVL1 (dishevelled segment polarity protein 1)
- DOK6 (docking protein 6)
- PSMD4 (proteasome 26S subunit ubiquitin receptor, non-ATPase 4)
- GPT2 (glutamic--pyruvic transaminase 2)
- KLF15 (KLF transcription factor 15)
- HDAC5 (histone deacetylase 5)
- LRRC2 (leucine rich repeat containing 2)
- DCTN6 (dynactin subunit 6)
- TRIM41 (tripartite motif containing 41)
- LINC00937 (long independently transcribed non-coding RNA 937)
- VTI1B (vesicle transport through interaction with t-SNAREs 1B)
- TBC1D14 (TBC1 domain family member 14)
- PHACTR3 (phosphatase and actin regulator 3)
- CDKL3 (cyclin dependent kinase like 3)
- SAMD4B (sterile alpha motif domain containing 4B)
- VWA3A (von Willebrand factor A domain containing 3A)
- SURF1 (SURF1 cytochrome c oxidase assembly factor)
- ACTG1 (actin gamma 1)
- SLC6A8 (solute carrier family 6 member 8)
- RIDA (reactive intermediate imine deaminase A)
- DCTD (dCMP deaminase)
- LYVE1 (lymphatic vessel endothelial hyaluronan receptor 1)
- DNPEP (aspartyl aminopeptidase)
- ST6GALNAC6 (ST6 N-acetylgalactosaminide alpha-2,6-sialyltransferase 6)
- ADHFE1 (alcohol dehydrogenase iron containing 1)
- SLC39A12 (solute carrier family 39 member 12)
- MYL3 (myosin light chain 3)
- BCR (BCR activator of RhoGEF and GTPase)
- ATP2C2 (ATPase secretory pathway Ca2+ transporting 2)
- RAB34 (RAB34, member RAS oncogene family)
- FAM120AOS (family with sequence similarity 120 member A opposite strand)
- COL20A1 (collagen type XX alpha 1 chain)
- FAM107A (family with sequence similarity 107 member A)
- ZFYVE21 (zinc finger FYVE-type containing 21)
- ITM2C (integral membrane protein 2C)
- PDGFC (platelet derived growth factor C)
- LY96 (lymphocyte antigen 96)
- ALDH2 (aldehyde dehydrogenase 2 family member)
- ABCC9 (ATP binding cassette subfamily C member 9)
- KCNE3 (potassium voltage-gated channel subfamily E regulatory subunit 3)
- HIF3A (hypoxia inducible factor 3 subunit alpha)
- SLN (sarcolipin)
- TUBAP2 (tubulin alpha pseudogene 2)
- TBX15 (T-box transcription factor 15)
- TBC1D13 (TBC1 domain family member 13)
- RB1CC1 (RB1 inducible coiled-coil 1)
- UCHL3 (ubiquitin C-terminal hydrolase L3)
- LOC148413
- ACADL (acyl-CoA dehydrogenase long chain)
- AGAP1 (ArfGAP with GTPase domain, ankyrin repeat and PH domain 1)
- NSMF (NMDA receptor synaptonuclear signaling and neuronal migration factor)
- TRPC6 (transient receptor potential cation channel subfamily C member 6)
- PSMC3 (proteasome 26S subunit, ATPase 3)
- TGFB3 (transforming growth factor beta 3)
- GXYLT2 (glucoside xylosyltransferase 2)
- SMARCA4 (SWI/SNF related BAF chromatin remodeling complex subunit ATPase 4)
- RPS2P32 (ribosomal protein S2 pseudogene 32)
- LOC148430
- COX11 (cytochrome c oxidase copper chaperone COX11)
- RS1 (retinoschisin 1)
- FTH1P20 (ferritin heavy chain 1 pseudogene 20)
- SBF1 (SET binding factor 1)
- TUBA1A (tubulin alpha 1a)
- TMEM233 (transmembrane protein 233)
- SOX6 (SRY-box transcription factor 6)
- SHC3 (SHC adaptor protein 3)
- INPPL1 (inositol polyphosphate phosphatase like 1)
- TYW1 (tRNA-yW synthesizing protein 1 homolog)
- GNMT (glycine N-methyltransferase)
- PLCE1 (phospholipase C epsilon 1)
- PRELP (proline and arginine rich end leucine rich repeat protein)
- RPSAP52 (ribosomal protein SA pseudogene 52)
- MPHOSPH6 (M-phase phosphoprotein 6)
- EIF4A1P4 (eukaryotic translation initiation factor 4A1 pseudogene 4)
- HEMK1 (HemK methyltransferase 1, mitochondrial release factors N(5)-glutamine)
- RAC1 (Rac family small GTPase 1)
- KIF1A (kinesin family member 1A)
- LINC01140 (long independently transcribed non-coding RNA 1140)
- RAPGEF1 (Rap guanine nucleotide exchange factor 1)
- C11orf97 (chromosome 11 open reading frame 97)
- IDH2 (isocitrate dehydrogenase (NADP(+)) 2)
- DACT3 (dishevelled binding antagonist of beta catenin 3)
- UBE2MP1 (ubiquitin conjugating enzyme E2 M pseudogene 1)
- IGF1 (insulin like growth factor 1)
- OAZ2 (ornithine decarboxylase antizyme 2)
- TSR2 (TSR2 ribosome maturation factor)
- C22orf39 (chromosome 22 open reading frame 39)
- CLU (clusterin)
- RHOJ (ras homolog family member J)
- ANGPTL1 (angiopoietin like 1)
- DYDC2 (DPY30 domain containing 2)
- POLR3H (RNA polymerase III subunit H)
- TSPOAP1 (TSPO associated protein 1)
- PPP2CB (protein phosphatase 2 catalytic subunit beta)
- TCEA3 (transcription elongation factor A3)
- PNPLA3 (patatin like domain 3, 1-acylglycerol-3-phosphate O-acyltransferase)
- RAPGEF3 (Rap guanine nucleotide exchange factor 3)
- ETF1 (eukaryotic translation termination factor 1)
- RPL31P11 (ribosomal protein L31 pseudogene 11)
- DEFA3 (defensin alpha 3)
- MAPK3 (mitogen-activated protein kinase 3)
- FLNA (filamin A)
- FGL1 (fibrinogen like 1)
- EMX2OS (EMX2 opposite strand/antisense RNA)
- PRODH (proline dehydrogenase 1)
- PAAF1 (proteasomal ATPase associated factor 1)
- B4GALNT4 (beta-1,4-N-acetyl-galactosaminyltransferase 4)
- ADGRV1 (adhesion G protein-coupled receptor V1)
- PGA3 (pepsinogen A3)

Low expression (231):
POLR1G LRRC49 XRCC3 MTRR MINPP1 ZNF317 REM2 LOC100134173 FERD3L ABCC1 FAM13B PYM1 LDLRAD2 NUTM2E H4C6 CXCR3 METTL15 CALCB LGALS7 LRIT1 FAM74A1 CUL5 FAM222B GPHRB ZNF230
LINC00339 LCN6 HAPSTR1 ZNF672 NDUFS7 PRM3 SEC31A FRAT2 PBDC1 POM121C ZNF35 UBE4A ZMYM4 DDX39B VGLL2 VCF1 ZNF252P ZNF75A TPP2 SLC5A5 CCNA2 DCD ZNF165 AP1G1 GAL3ST3
CEL UCMA CDHR5 CYP4A11 IFNLR1 PSMG2 JAK1 NFXL1 ELOVL4 MAGEA5P ZNF195 F2RL3 MAGEC2 DOK3 ALG3 ARID1B MAP2K7 CEBPG N4BP1 IL17C PAPOLG ITPRIPL1 RWDD2B PRR22 NANP
RNU12-2P VWA5B1 KCNK9 THAP1 KRTAP12-4 GALP LIM2 NAIF1 NR0B2 OR6C74 ZNF264 KLHL11 OXLD1 ZNF296 ZNF805 FGF8 MTERF3 MAP1LC3B TARS1 FBH1 SLC35G1 NHLH2 PIGW KLF1 AJUBA
ZNF565 ARK2N CS WDR70 TRMT10A CD70 TMEM89 PAIP1 EMILIN3 NCAPH ZNF268 TM9SF1 FCRL2 GH1 CBX8 MPIG6B SANBR RUVBL1 GLYATL1 ZNF491 HOXC11 ZNF615 TERT LARS1 ZNF542P
TNFSF9 MRPL50 TMEM255B PRSS21 SBK1 CNKSR1 HAS3 CD274 GLIS2 ZNF174 OR2T5 TAS2R30 BIVM FGF6 OPN1LW PLEKHA8P1 SCT MAP2K6 EIF5A GPR157 POU2F3 DCPH1 ORAI3 CEBPE ADRA2B
ATAD1 LRRC61 ALDH3A2 TAS2R46 FAM30A SF3B4 ZNF267 CCDC126 NOC4L RNLS ASMTL-AS1 GTPBP10 TBC1D19 MC5R KCND1 ITFG2 RAB39B MMP25 MUSK TAF5L OXT TMEM102 FLJ23867 H4C16 DDX6
RAX FITM2 CDH16 ALDH3B2 CDR1 ARHGEF5 TNK1 PRODH2 TACC3 PIK3CA EEF1E1 CYP2F1 APOC4 FRG2C ZNF558 WFDC8 ANKRD53 TM9SF4 CHD6 HID1 ZNF792 SLC6A4 PLIN4 PGBDF LRRC72
RNPEP UTF1 SUN5 PRLH CNNM2 C4orf33 PRR3 PDP2 ZNF30 HOXB9 HPX-2 PTGER1 RLN3 CEACAM4 STK26 CNFN PLEKHN1 DKKL1 C20orf204 KIFC1 SOX14 ST14 GLRA1 FFAR2 INS
TYW3 PRR23A IL32 ZFP3 TMA16 C11orf21

Gene set: cingulate gyrus, frontal part, left, inferior bank of gyrus
